mitochondrial DNA depletion syndrome 1
Danio rerio, Alliance of Genome Resources disease annotations

A mitochondrial DNA depletion syndrome that is characterized by onset between the second and fifth decades of life of ptosis, progressive external ophthalmoplegia, gastrointestinal dysmotility, cachexia, diffuse leukoencephalopathy, peripheral neuropathy, and mitochondrial dysfunction, and has material basis in homozygous or compound heterozygous mutation in the nuclear-encoded thymidine phosphorylase gene (TYMP) on chromosome 22q13.

Identifier: DOID:0080119
Synonyms: mitochondrial DNA depletion syndrome 1 (MNGIE type); MITOCHONDRIAL NEUROGASTROINTESTINAL ENCEPHALOMYOPATHY; mitochondrial neurogastrointestinal encephalopathy syndrome, TYMP-related; MNGIE, TYMP-related; MTDPS1
Parent terms: is a autosomal recessive disease; is a Mitochondrial DNA Depletion Syndrome, MNGIE Type
Evidence codes: IEA electronic annotation

Associated genes (1):
- tymp (thymidine phosphorylase): implicated via orthology, IEA based on TYMP (Hsa), Tymp (Mmu)
